Gene list: st13
Species: Homo sapiens
Database: Harmonizome dataset GeneRIF Biological Term Annotations
Description: suppression of tumorigenicity 13 (colon carcinoma) (Hsp70 interacting protein). The protein encoded by this gene is an adaptor protein that mediates the association of the heat shock proteins HSP70 and HSP90. This protein has been shown to be involved in the assembly process of glucocorticoid receptor, which requires the assistance of multiple molecular chaperones. The expression of this gene is reported to be downregulated in colorectal carcinoma tissue suggesting that it is a candidate tumor suppressor gene. Alternative splicing results in multiple transcript variants encoding different isoforms. [provided by RefSeq, Jun 2013] (NCBI Entrez Gene Database, 6767)
Set type: biological term
Association: gene-biological term associations from literature-supported statements describing functions of genes
Measurement: association by literature curation

Genes (3):
ST13, MAP3K5, MAPK8
